# middle cervical ganglion

Organism: Homo sapiens
Source: Harmonizome dataset TISSUES Text-mining Tissue Protein Expression Evidence Scores
Set type: tissue
Association: protein-tissue associations from automated text-mining of biomedical literature
Measurement: association by text-mining

A variable ganglion, often fused with the vertebral ganglion, on the sympathetic trunk at about the level of the cricoid cartilage; its postganglionic fibers are distributed mainly to the heart, cervical region, and upper limb. (BRENDA Tissue and Enzyme Source Ontology, BTO_0000359)

Genes (12):
- ATP6V1F (ATPase H+ transporting V1 subunit F)
- SRGN (serglycin)
- DBH (dopamine beta-hydroxylase)
- MARCHF7 (membrane associated ring-CH-type finger 7)
- NPY (neuropeptide Y)
- CHRNA4 (cholinergic receptor nicotinic alpha 4 subunit)
- TH (tyrosine hydroxylase)
- GAL (galanin and GMAP prepropeptide)
- TSPO (translocator protein)
- GSTA2 (glutathione S-transferase alpha 2)
- GSTA1 (glutathione S-transferase alpha 1)
- CALCA (calcitonin related polypeptide alpha)
